Organism: Drosophila melanogaster
Source: Gene Ontology annotations
Aspect: biological process
Evidence codes: IBA biological aspect of ancestor; IEA electronic annotation; IMP mutant phenotype; ISS sequence or structural similarity

Genes annotated directly (2):
- Alg14 (ALG14, UDP-N-acetylglucosaminyltransferase subunit): involved in, IEA; ISS; IBA
- wol (wollknaeuel): involved in, IMP PMID:21199819; IBA

Genes annotated directly: involved in, ISS (4):
Alg12, Alg1, Alg9, Alg3

Genes annotated directly: involved in, IEA; ISS (4):
- Alg13 (Alg13 UDP-N-acetylglucosaminyltransferase subunit)
- CG3149 (uncharacterized protein)
- Alg7 (Alg7 dolichyl-phosphate N-acetylglucosaminephosphotransferase)
- Alg10 (ALG10 alpha-1,2-glucosyltransferase)

Genes annotated directly: involved in, ISS; IBA (4):
Alg11, Alg2, gny, xit

Genes annotated directly: involved in, IBA (4):
CG7840, Dpm1, Dpm2, Dpm3

Further genes annotated to more specific terms (1):
- Tango14 (Transport and Golgi organization 14)

GO term: dolichol-linked oligosaccharide biosynthetic process
The chemical reactions and pathways resulting in the formation of dolichol-linked oligosaccharide, usually by a stepwise addition of glycosyl chains to endoplasmic reticulum membrane-bound dolichol-P.
Identifier: GO:0006488
Synonyms: dolichol-linked oligosaccharide anabolism; dolichol-linked oligosaccharide biosynthesis; dolichol-linked oligosaccharide formation; dolichol-linked oligosaccharide synthesis; N-linked glycan precursor biosynthesis; N-linked glycan precursor biosynthetic process
Parent terms: is a carbohydrate derivative biosynthetic process; part of protein N-linked glycosylation
Child terms with annotated genes: dolichyl diphosphate biosynthetic process (1)
